microRNA set: hemopoiesis
Species: Mus musculus
Database: miEAA, miRPathDB GO Biological process mature

microRNAs (3):
- mmu-miR-135a-5p
- mmu-miR-135b-5p
- mmu-miR-3078-5p
